GO term: prostaglandin transmembrane transporter activity
Species: Sus scrofa
Database: Gene Ontology annotations
Description: Enables the transfer of prostaglandins from one side of a membrane to the other. A prostaglandin is any of a group of biologically active metabolites which contain a cyclopentane ring due to the formation of a bond between two carbons of a fatty acid. They have a wide range of biological activities.
Identifier: GO:0015132
Parent terms: is a icosanoid transmembrane transporter activity
Aspect: molecular function
Evidence codes: IBA biological aspect of ancestor; IEA electronic annotation; ISS sequence or structural similarity

Genes annotated directly (5):
- SLC22A1 (solute carrier family 22 member 1): enables, IEA; ISS
- SLC22A2 (solute carrier family 22 member 2): enables, IEA; ISS
- SLC22A6 (solute carrier family 22 member 6): enables, IEA; ISS
- SLC22A7 (solute carrier family 22 member 7): enables, ISS; IEA
- SLCO2A1 (solute carrier organic anion transporter family member 2A1): enables, IBA; IEA

Genes annotated directly: enables, IEA (4):
- SLC22A11 (solute carrier family 22 member 11)
- SLCO2B1 (solute carrier organic anion transporter family member 2B1)
- SLCO3A1 (solute carrier organic anion transporter family member 3A1)
- SLCO4A1 (solute carrier organic anion transporter family member 4A1)
